Organism: Canis lupus familiaris
Source: Gene Ontology annotations
Aspect: biological process
Evidence codes: IBA biological aspect of ancestor; IEA electronic annotation; ISS sequence or structural similarity

Genes annotated directly (1):
- PLEKHA8 (pleckstrin homology domain containing A8): involved in, IEA; ISS

Genes annotated directly: involved in, IEA (34):
APOC3, APOA4, APOD, ABCA7, SLCO2A1, ABCA3, LOC102156332, ABCA4, FABP1, ABCA12, LOC111096475, APOA5, ABCA1, SIGMAR1, SCP2, SPNS1, APOA1, APOC2, ESYT2, APOE, SPNS2, STARD3NL, APOA2, ABCA14, APOL6,
APOLD1, ESYT3, APOL5, MTTP, ESYT1, STARD3, VPS51, APOBR, APOB

Genes annotated directly: involved in, IBA; IEA (11):
ABCA13, ABCA15, ABCA16, ABCA17, ABCA5, ABCA6, ABCA8, ABCA9, GM2A, LOC610803, MFSD2B

Further genes annotated to more specific terms (211):
LOC102151424, A0A8I3RXJ7, TRPC5, VPS4A, APOH, SCARB2, CDC50B, ATG2B, KCNQ1, A0A8I3Q020, SLC5A8, GLTP, SLC10A1, SLC51A, SLCO1B2, PIP4K2A, STARD5, LBP, ANO4, PLA2G2D, PLPPR4, PLA2G12B, MFSD2A, CPT1B, FABP9,
A0A8I3MJC5, SLCO4A1, SLC51B, TIPE3, RBP7, PLSCR4, GLTPD2, ABCD4, PLA2G5, SOAT1, ATP11A, LOC119869278, OSBPL7, PITPNC1, ABCG5, PLA2G10, STARD7, DCTN1, RPS6KB1, OSBPL9, ATP8B2, SERINC5, DRD2, C2CD2L, ABCD3,
LOC100686507, ATP9B, A0A8I3PY06, TPCN2, NMUR2, ATP11B, NPC1L1, ANO9, RILP, STAR, PHETA1, CD36, SAR1B, SLC10A3, ATP8A2, TRIAP1, OSBPL3, VAPB, WNK4, PLA2G2C, PDZD8, ABCG4, VMP1, ABCG8, PROCA1,
RELCH, NOS2, SCARB1, SLC27A3, ABCB4, ATP11C, PLA2G2E, ATP8B1, FABP4, PITPNA, STRA6, SLC66A2, SLCO1C1, VPS13C, INHBA, PLEKHJ1, ATP9A, GRAMD1C, CERT1, ARV1, PLSCR3, GRAMD1B, LDLRAP1, XKR7, ABCB1,
CDC50A, UCP2, CRABP1, RFT1, SOAT2, BLTP3B, LOC119873296, PITPNM2, RBP1, PLA2G1B, ABCD2, STARD4, PLTP, LEP, TSPO2, PITPNB, CIDEC, CLN3, SLC27A1, A0A8I3PQY0, VAT1, ATP10B, A0A8I3PDV0, A0A8I3NRR9, ABCG1,
CPT2, SLC22A1, NPC1, SLC27A2, LOC102156509, XKR8, PRELID1, XKR4, SLC22A2, PITPNM3, PLA2G12A, PLA2G2F, MSR1, APOM, OSBPL6, OSBPL10, SLCO3A1, LOC486036, LIPG, LOC487015, VPS54, CIDEB, TMEM41B, CDC50C, LOC100688853,
CPTP, ATG2A, SLC10A6, SLC10A2, UCP3, SGPP1, PLSCR5, ANO6, ATG9B, LOC611901, ARL8B, RBP4, ACE, PSAP, PLA2G3, SLC27A4, SLCO2B1, TTPA, ABCC2, CPT1A, GRAMD1A, OSBPL5, ABCB11, ABCC11, SERINC3,
OSBPL11, ABCC1, LOC119876012, DRD3, TSPO, SLC22A11, ANO7, DRD4, SLC27A6, LOC486082, NPC2, PRELID2, SLC22A6, ATP10A, CIDEA, PHETA2, SLC27A5, ATP8A1, SURF4, PLSCR1, CLPTM1L, SLCO1A2, PLEKHA3, PRELID3B, STX12,
VPS13A, SLC10A4, VPS53, ATP10D, OSBPL1A, ELSPBP1, OSBP, ABCD1, ATP8B4, A0A8I3PMR6, SLC25A17

GO term: lipid transport
The directed movement of lipids into, out of or within a cell, or between cells, by means of some agent such as a transporter or pore. Lipids are compounds soluble in an organic solvent but not, or sparingly, in an aqueous solvent.
Identifier: GO:0006869
Parent terms: is a transport; part of lipid localization
Child terms with annotated genes: lipid transport involved in lipid storage (2); bile acid and bile salt transport (15); fatty acid transport (57); phospholipid transport (82); sterol transport (53); lipopolysaccharide transport (1); intracellular lipid transport (35); acylglycerol transport (3); lipid translocation (56); ceramide transport (11); glycolipid transport (5); isoprenoid transport (3); intermembrane lipid transfer (41); lipid export from cell (7); lipid import into cell (10); lipid hydroperoxide transport (2); lipid transport across blood-brain barrier (2)
